mmu-miR-140-5p
Mus musculus, RegNetwork

Targets (420):
1700018B24Rik, Abca1, Abraxas2, Acbd3, Acp2, Acss3, Adam10, Adam9, Adamts5, Adamts6, Adcy6, Adgrl4, Adra1a, Aftph, Agbl4, Agr2, Akirin2, Alg8, Amelx, Amer1, Amph, Ank2, Ankib1, Ankrd52, Ankrd55,
Anxa3, Api5, Arf6, Arhgap21, Arhgef28, Arhgef40, Arl15, Armcx6, Arnt, As3mt, Asp1, Ate1, B3glct, Bach1, Bag2, Baz2b, Bbx, BC013529, BC031353, Bcl2l1, Bcl2l11, Bcl2l2, Birc6, Bloc1s2, Bmp2,
Brpf3, Btbd7, Cacna1c, Cadm3, Calu, Camk2n1, Cand1, Carf, Casc3, Cask, Cbx5, Ccdc138, Ccdc91, Cd55, Cdh11, Cdk16, Celf1, Celf2, Cemip, Cenpl, Cep350, Cers5, Chd4, Chmp7, Cibar1,
Clpsl2, Cpa6, Cpne6, Creb3l1, Crot, Csnk1g3, Ctcf, Cttnbp2, Cxcl12, Cyren, D030056L22Rik, Dcn, Dctn6, Dcun1d3, Ddhd1, Ddost, Dedd2, Defa20, Defb37, Dennd2b, Dlgap1, Dnajb5, Dnm3, Dok4, Dop1b,
Dpp10, Dpysl2, Dtna, Dusp16, Dync1li2, Ebag9, Eeig1, Egr2, Eif4g2, Elavl2, Elovl5, Eml5, Entpd5, Epb41l2, Erbin, Erc2, Exosc10, Fads1, Faim, Fau, Fbn1, Fbn2, Fen1, Fgf9, Fhod3,
Fmnl3, Fndc8, Fosb, Foxn2, Foxp2, Fras1, Galnt16, Gata3, Gba2, Gclm, Git1, Gli3, Glycam1, Gnb2, Gpbp1l1, Gpr173, Gpr85, Grp, Gsg1l, Gucd1, Gys1, H3c8, Hand2, Hdac4, Hdac7,
Herc4, Hnrnph3, Homer2, Hr, Hs2st1, Hsd11b1, Hspa13, Idh1, Iffo2, Ifit2, Igf1r, Igfbp5, Ighmbp2, Igsf3, Insl5, Ipo11, Itga3, Jade1, Jag1, Kat2b, Katnbl1, Kbtbd2, Kcnip1, Kcnk2, Kcnmb4,
Kif21b, Klf6, Klf9, Krt71, Ky, Large1, Lcorl, Lcp1, Lin9, Lmnb1, Lnpep, Lonrf1, Lpcat3, Lsm14b, Ly6c1, Ly6c2, Ly86, Map3k12, Map7d1, Marchf9, Mbnl3, Mbtps2, Med13, Med26, Mettl9,
Mfhas1, Mfn1, Mgat1, Mier3, Mif4gd, Mllt10, Mmd, Mmp11, Morc1, Mpp2, Mras, Mrtfa, Ms4a10, Ms4a13, Msmp, Mtpn, Myl12b, Myo10, Myoz2, Naa20, Ncoa1, Ncs1, Ncstn, Ndst1, Nfat5,
Nfib, Nfkbil1, Nid1, Nlk, Nlrx1, Nog, Npff, Npr3, Nrxn3, Odf2, Odz2, Osbpl6, Ostm1, Pabir2, Pafah1b2, Pakap, Pate4, Pax9, Pbrm1, Pdcd4, Pde7a, Pdgfra, Pdik1l, Pex2, Pex7,
Pgk1, Phykpl, Pin1, Pipox, Pitx2, Pkn2, Plau, Pld2, Plekhg3, Plod1, Pmp22, Ppp1cc, Ppp1r9a, Ppp2r3a, Ppp3cb, Pptc7, Prdm1, Prep, Prima1, Prkab2, Prkcq, Prr14l, Prrg3, Prrx2, Prss23,
Psmd11, Ptbp3, Ptp4a3, Ptprd, Pwwp2a, R3hdm1, Rab38, Rac1, Rad50, Rad54l2, Rala, Rap1b, Rarb, Rbbp4, Rbbp6, Rbfox1, Rbm39, Rbm5, Rc3h1, Rfx7, Rgl2, Rhod, Ripor2, Rnf19a, Rps6ka1,
Rufy2, Rybp, Sars1, Sbk1, Scart2, Scn8a, Sel1l, Sema5b, Septin2, Serpinc1, Serping1, Sh3gl2, Shkbp1, Shld1, Shroom3, Siah1a, Siah1b, Sim1, Slain1, Slc10a4, Slc16a6, Slc17a4, Slc24a3, Slc25a16, Slc2a1,
Slc30a5, Slc30a7, Slc38a2, Slc6a4, Slc6a6, Slf2, Slmap, Smad3, Smox, Smyd3, Snx12, Snx2, Snx27, Socs7, Speer4b, Spry4, Sptbn1, Srr, Srrm1, Ssbp2, Ssx2ip, Stau1, Stradb, Sulf1, Susd6,
Syncrip, Sys1, Taf9b, Tanc2, Tbc1d22b, Tcf15, Tead1, Tent5d, Tfpi2, Tgfbr1, Tgm3, Thap11, Timcc, Timm10b, Tjp1, Tmem106c, Tmem132a, Tmem260, Tmem35b, Tmem60, Tmigd1, Tmsb4x, Tnfaip8l2, Tnfrsf21, Tor1aip2,
Tpcn1, Tpd52, Trim33, Trio, Trpc7, Trpd52l3, Tsc22d2, Tspan12, Tssk2, Ttc39b, Ttk, Ttll3, Ttyh2, Ttyh3, Ube2i, Ube2v1, Ubn2, Uqcrfs1, Usp10, Usp8, Uxt, Vegfa, Vezf1, Vldlr, Vpreb3,
Wbp1l, Wee1, Wnk2, Wnt1, Wnt11, Wnt9a, Yes1, Ywhag, Ywhaq, Zbtb10, Zeb1, Zfand1, Zfp606, Zfp608, Zfp646, Zfp800, Zfp827, Zfp868, Zhx1, Zkscan8
